Organism: Bos taurus
Source: Gene Ontology annotations
Aspect: molecular function
Evidence codes: IBA biological aspect of ancestor; IEA electronic annotation

Genes annotated directly (2):
- RMRP (RNA component of mitochondrial RNA processing endoribonuclease): enables, IEA
- RPP40: contributes to, IBA

Complexes and other annotated entities (1):
- long non-coding RNA NONBTAT024505.2: enables, IEA

GO term: ribonuclease MRP activity
Catalysis of the site-specific cleavage of RNA by a catalytic RNA-mediated mechanism; substrates include the A3 site in the ITS1 of pre-rRNA.
Identifier: GO:0000171
Synonyms: RNase MRP
Parent terms: is a RNA endonuclease activity; is a hydrolase activity, acting on ester bonds
